GO term: skeletal system morphogenesis
Species: Homo sapiens
Database: Gene Ontology annotations
Description: The process in which the anatomical structures of the skeleton are generated and organized.
Identifier: GO:0048705
Synonyms: skeletal morphogenesis
Parent terms: is a animal organ morphogenesis; part of skeletal system development
Child terms with annotated genes: cartilage condensation (7); embryonic skeletal system morphogenesis (40); bone trabecula formation (1); bone morphogenesis (47)
Aspect: biological process
Evidence codes: IBA biological aspect of ancestor; IEA electronic annotation; IMP mutant phenotype; ISS sequence or structural similarity; TAS traceable author statement

Genes annotated directly (12):
- FGFR2 (fibroblast growth factor receptor 2): involved in, TAS PMID:15190072; IEA
- TBX4 (T-box transcription factor 4): involved in, IMP PMID:15106123
- LAMA5 (laminin subunit alpha 5): involved in, IMP PMID:33242826
- SH3PXD2B (SH3 and PX domains 2B): involved in, IEA
- WWOX (WW domain containing oxidoreductase): involved in, ISS
- FGFR1 (fibroblast growth factor receptor 1): involved in, TAS PMID:15863030; IEA
- ANKRD11 (ankyrin repeat domain 11): acts upstream of or within, IMP PMID:21782149 | involved in, IEA
- TGFBR1 (transforming growth factor beta receptor 1): involved in, ISS
- MEGF8 (multiple EGF like domains 8): involved in, IEA
- SPEF2 (sperm flagellar and cilia associated 2): acts upstream of or within, ISS
- HHIP (hedgehog interacting protein): involved in, IEA; ISS PMID:11435703
- RAB33B (RAB33B, member RAS oncogene family): involved in, IMP PMID:23042644

Genes annotated directly: involved in, IBA (9):
- COL2A1 (collagen type II alpha 1 chain)
- COL5A1 (collagen type V alpha 1 chain)
- COL11A1 (collagen type XI alpha 1 chain)
- RFLNA (refilin A)
- COL5A3 (collagen type V alpha 3 chain)
- RFLNB (refilin B)
- COL11A2 (collagen type XI alpha 2 chain)
- COL28A1 (collagen type XXVIII alpha 1 chain)
- COL3A1 (collagen type III alpha 1 chain)

Further genes annotated to more specific terms (83):
HOXC9, HOXC4, NEUROG1, MTHFD1, CTDSPL2, NOG, DSCAML1, FGFR3, HOXD9, TBX1, MGP, HOXD4, BMP4, HOXB3, OSR2, EIF4A3, ALX1, HOXD11, DYNC2I1, TGFBR2, FOXC1, ATF2, RAB23, HOXC11, LRP5,
STC1, HOXB9, NPR2, HOXA4, FBN2, TFAP2A, PDGFRA, SOX5, HOXA11, TSKU, WNT7A, TRPV4, MMP13, SOX9, BMPR2, FREM1, CER1, SCX, HOXA1, MTHFD1L, TGFB1, SKI, IFITM5, COL13A1, SOX6,
SFRP4, TMEM119, GHR, NPPC, PHOSPHO1, DLX5, LHX1, HOXA9, HOXD3, NIPBL, LTF, CYP26B1, OSR1, TWIST1, SIX1, HOXA3, BMPR1B, BMP1, INPPL1, HOXB4, ATG9B, MEF2C, OTOR, IRX5, ATG9A,
DCANP1, CTNNB1, MSX2, ACTN3, FUZ, SOX11, TIFAB, RARG
